Organism: Homo sapiens
Source: ChEA3 tissue library, fibroblast
Content: genes co-expressed with the factor in samples of this tissue

Co-expressed genes (300):
CDC5L ZNF75A NDUFS7 RABGGTB SCAND3 DBP DPP9 SNHG32 SIAE TMEM107 TAF1D C19orf48P NOP56 GNPTAB H2BC7 H4C16 H2BC26 CSKMT ANKRD13D SUZ12P1 ZSWIM1 H2BC15 CD3G ZNF66 H4C5
H4C9 CELF5 POU2F3 HINT3 C12orf57 BLTP3A H4C8 USF1 CDKL1 EIF4A2 H2AC21 H2AC12 SCUBE1 RPS3AP46 DDX25 MS4A2 SERAC1 H4C2 GCM1 SETP5 OSBPL10 MAGED4 GPR35 TRIM72 SAMD13
RBMX AC091493.1 LMO3 TRO H4C11 MIGA1 H2BC8 C9orf78 NPM1P14 SLC25A48 SFI1 BRAT1 RP11-701H24.9 PPIL6 EMX2 H4C1 DPP6 FSD2 WDR74 PGBD4 FCGR2A ELAVL3 H2BC12L OAZ3 NEK8
MARCKSL1P2 SHF CELF4 RP11-628J14.1 RPL23A ADGRF3 HMGN1P14 ZNF333 H2AC25 RAB12 ZNF414 ALG14 H2BC3 OPRK1 ARGFXP1 CCL16 GAB4 GTF2IRD2 RP11-350G24.2 MON1B H3C13 FKRP IL1RAPL1 DAW1 SULT1C2
C1QTNF8 H2AC15 H2BC11 CNR2 NIFKP4 KCNMB4 NPHP1 ANKS4B ODAD1 MTHFD2P1 ZNF638 TTI2 U91328.2 ZNF781 SULT1A1 GNL3 H4C13 CD6 ZFR2 ZNF320 BPNT1 GPLD1 RREB1 MSX1 SFXN5
RAB2B KCNMB1 RP11-2G1.2 ZNF652 NCKAP1L HNF1B RANBP1 ZNF483 OR51E2 ANKRD30B RP11-472F14.4 HNRNPLP2 RP11-15H20.2 CFAP157 MPZL3 DNAL1 UBE2V1P4 RSRC1 ZSCAN5A KXD1 LRRC37A H2AC4 AC134915.1 HOOK2 H2BC18
TMEM120B GRM3 AC098614.2 BANK1 H2AC8 PCDHGB6 RP1-34B20.21 GPATCH2 UST RP11-451G4.2 MEMO1P4 C16orf54 CCAR1 HAUS5 SYT12 RHD PMS2P2 STAG2 TSPAN10 DOK2 PTCH1 RP11-419C19.3 ARGFX ELAPOR1 H3P4
POU5F1P2 RP11-424E7.6 H3C8 ATG16L2 RPL21 H2BC6 RTL1 HNRNPA1P12 CSF2RA ST8SIA1 NUGGC ALG1L1P PCDH17 PRR23B H3C11 PPIAL4G CTD-2369P2.10 LGR6 ZGLP1 H4C15 H3C12 VCY VCY1B FAM76A SLC29A4
FMR1 SPIB LLNLF-187D8.1 ICA1L CTD-2583A14.10 GPR137C CCNC EFCAB12 AZU1 ACSF2 FGF18 ADNP XYLT2 PIGX MAPKBP1 FRG2MP H2BC17 ABCD4 RP11-618P17.4 NAP1L1P2 SLC26A4 NKAP IDO2 ADRB1 ATP5PD
ZNF578 SRGAP2B TUBD1 MDGA2 WDR31 H3C15 H3C14 KAT8 TRIM41 MIA2 MIR9-1HG SCUBE2 H4C14 H3C10 PPIE OR7D2 SLC16A10 AC004386.4 H2AC7 CCNDBP1 ISCA1 LTB4R H2BC9 RP11-5N11.1 CHAF1B
H2BC10 YEATS2 HNRNPA1P73 GTF3C5 RP11-39H3.1 ZNF3 E2F3P2 GRIA4 S1PR3 ZNF268 ZNF688 PCDHGB8P AMT AC008686.1 KCNJ15 LILRA5 FBXO48 CEP152 HES3 UBAP2 PTGIR ZNF200 PHB2 LNP1 EFR3B
CTC-518B2.8 ZNF284 PTCH2 RPS12P15 NOVA1 SRSF4 KIN RTCA TPTE2P2 GDPGP1 H2BC4 AP1M1 CACNA1A SAMD12 PCDH9 FOXB1 PAK5 ATP8A2 H2AC6 DACT3 SIX3 PCDHB1 POMZP3 SOX3 GSAP

Transcription factor: HES7 (hes family bHLH transcription factor 7)
